Organism: Homo sapiens
Source: ChEA3 tissue library, innate immunity
Content: genes co-expressed with the factor in samples of this tissue

Co-expressed genes (300):
NREP, EBF3, GNG2, REEP1, NSG2, PKIA, SLC17A6, ELAVL4, NAPB, RGMB, STMN2, IRX2, TMEM35A, TUB, NRXN1, SYT4, RBFOX2, CD24, EBF2, SNAP91, NCAN, NUDT11, KIAA0408, CASK, PPFIA2,
NOVA1, HSDL1, NTM, SOBP, DPYSL3, SCD5, RCOR2, RBFOX1, CHL1, SOX11, TUBB2B, LMTK3, INA, ZIC1, ATP1A3, ADCYAP1, GNAO1, GPM6A, CTNNA2, DCX, CRMP1, GRIA2, PAK3, SHC3, RUNX1T1,
NDRG4, CDK5R1, RAB3C, DLG2, NMNAT2, KIF26B, NPAS3, FEZ1, PRR36, SEMA6A, KIF21A, TUBB4A, KCNQ2, NOL4, EN1, TCAF1, CCDC184, CTNND2, SYT13, FAM171A1, ROBO2, CACNA2D1, ENO2, NAP1L3, SIX2,
FGF11, ELAVL2, MORN4, SCN3B, KIF3A, B3GALNT1, PSD2, SERTAD4, HTATSF1, ZIC2, CNTN1, FNBP1L, GRIA4, PTPRD, DNER, MAP9, APLP1, NEUROD6, PCP4L1, KIF5C, CHD5, SCHIP1, MAP6, MAPK10, NHLH2,
DIRAS3, DIRAS1, POU3F3, AGAP1, RP11-382A20.3, ADGRB3, USP22, MAPT, NXPH4, DCLK2, NRXN2, CASTOR3P, RGS8, RALYL, ST8SIA2, SLC35F1, DPP10, RAB3A, ARFGEF3, KLC1, PHYHIPL, POU3F2, TMEM178B, DDAH1, CPE,
MAP2, GPM6B, BNIP3, NFIB, PAK5, GRIN2B, CBLN1, PFN2, DPYSL5, ST6GAL2, PIP4K2B, CXADR, SBK1, MCF2L, TCEAL2, MYT1L, MTURN, CADPS, IRX1, ABI2, SEZ6L, PHF21B, RFX4, ARHGAP21, PJA1,
KIAA1549L, KLHDC8A, PDZD4, NADK2, CDH2, NYAP1, NFIA, TTC3, VANGL2, RAB6B, PGAP4, OLFM1, HMGN1, SULT4A1, AUTS2, MAGI1, SV2A, PTN, CALB2, TFAP2B, CAMKV, ATCAY, KIF5A, MAGEF1, GRIA3,
FIBIN, ANK2, SNAP25, FRRS1L, NLGN3, ZNF536, RP3-403A15.5, ADCY1, CACHD1, TMEFF1, SLAIN1, MN1, RCN2, JPH4, NAP1L2, EFNB3, TMEM196, NLGN4X, NUDT3, GRIA1, CPLX2, TMTC4, CASD1, NRG3, KIF3C,
CNR1, PNMA2, CLIP3, CBX1, BASP1, ADCY5, GOLGA2P10, MAST1, GALNT8, PPP2R2B, SRCIN1, SEPTIN3, BRSK2, B4GAT1, TMEM132C, NCAM2, MEX3A, KIAA1549, SCN2A, CSRNP3, TRAM1L1, FHL1, PLPPR4, NEO1, PTPRN2,
ASXL3, DACH1, KLHL1, STMN4, DCLK1, SOX1, IL17RD, SYT1, TMOD2, BEX1, SHROOM2, LRRC7, DPYSL4, PCDH10, LRIG1, CNTN4, LRRN1, SOX9, C2orf72, SLC4A4, STOX2, ROBO1, GABRA2, PDZRN3, PEG3,
SOX4, ATAD1, SLITRK1, MARCHF4, PPP1R3C, GRIK5, PNMA8A, PLPPR1, TRIB2, NR2F2, ARHGAP35, DZIP1, MARK1, ARK2C, MLLT11, PODXL2, ACTL6B, DLG3, SORBS1, ZNF711, PURG, GPRASP1, RAB9B, UNC13A, PIK3R3,
LRATD1, STMN3, IGFBP2, C11orf87, PPFIA4, TSPAN5, POU3F4, MAGED4B, PAX3, WNK3, MEGF10, MPP2, WNT7A, MSL1, EPHA7, LMX1B, BCL11B, NUDT10, ARHGEF25, PGAP1, LDB2, EGLN1, ST8SIA1, TRIM9, WNT3

Transcription factor: POU4F1 (POU class 4 homeobox 1)
